# rhamnose transmembrane transport

Organism: Escherichia coli K-12
Source: Gene Ontology annotations
Aspect: biological process
Evidence codes: IEA electronic annotation; IMP mutant phenotype

The process in which rhamnose is transported across a lipid bilayer, from one side of a membrane to the other. Rhamnose occurs commonly as a compound of plant glycosides, in polysaccharides of gums and mucilages, and in bacterial polysaccharides. It is also a component of some plant cell wall polysaccharides and frequently acts as the sugar components of flavonoids.

Genes annotated directly (1):
- rhaT (rhamnose/lyxose:H(+) symporter): acts upstream of or within, IMP PMID:1551902 | involved in, IEA

Identifier: GO:0015762
Parent terms: is a hexose transmembrane transport
